myosin filament (GO:0032982)
Homo sapiens, miEAA, GO Annotations indirect mature

microRNAs (285):
hsa-miR-5010-5p hsa-miR-526b-3p hsa-miR-1258 hsa-miR-5196-5p hsa-miR-6871-5p hsa-miR-30c-1-3p hsa-miR-6077 hsa-miR-1-3p hsa-miR-4693-3p hsa-miR-4482-3p hsa-miR-7977 hsa-miR-450a-1-3p hsa-miR-2467-3p hsa-miR-4529-3p hsa-miR-3650 hsa-miR-6133 hsa-miR-6500-3p hsa-miR-372-3p hsa-miR-5000-5p hsa-miR-6798-5p hsa-miR-1249-5p hsa-miR-3136-3p hsa-miR-28-5p hsa-miR-6873-5p hsa-miR-1294
hsa-miR-1269b hsa-miR-6893-5p hsa-miR-6833-5p hsa-miR-6846-5p hsa-miR-5589-5p hsa-miR-197-3p hsa-miR-9500 hsa-miR-4644 hsa-miR-30c-2-3p hsa-miR-6129 hsa-miR-20b-5p hsa-miR-520c-3p hsa-miR-302c-3p hsa-miR-1269a hsa-miR-7850-5p hsa-miR-6778-5p hsa-miR-4649-3p hsa-miR-106b-5p hsa-miR-548aw hsa-miR-92a-3p hsa-miR-4739 hsa-miR-1322 hsa-miR-4665-5p hsa-miR-887-5p hsa-miR-9-5p
hsa-miR-7106-5p hsa-miR-1296-3p hsa-let-7f-5p hsa-miR-873-5p hsa-miR-8071 hsa-miR-3139 hsa-miR-106a-3p hsa-miR-3127-5p hsa-miR-4725-3p hsa-miR-6781-5p hsa-miR-4472 hsa-miR-4481 hsa-miR-4520-2-3p hsa-miR-6883-5p hsa-miR-3944-5p hsa-miR-1267 hsa-miR-744-3p hsa-miR-4752 hsa-miR-5698 hsa-miR-3929 hsa-miR-3689b-3p hsa-miR-302a-3p hsa-miR-520g-3p hsa-miR-7150 hsa-miR-520h
hsa-miR-4728-5p hsa-miR-301a-3p hsa-miR-4306 hsa-miR-4731-5p hsa-miR-490-3p hsa-miR-615-3p hsa-miR-4736 hsa-miR-338-3p hsa-miR-330-5p hsa-miR-1233-5p hsa-miR-4524a-3p hsa-miR-4478 hsa-miR-4697-5p hsa-miR-6832-3p hsa-miR-6821-5p hsa-miR-623 hsa-miR-4310 hsa-miR-6847-5p hsa-miR-7-5p hsa-miR-505-3p hsa-miR-3649 hsa-miR-1237-5p hsa-miR-128-2-5p hsa-miR-3126-5p hsa-miR-708-5p
hsa-miR-302d-3p hsa-miR-4506 hsa-miR-7161-3p hsa-miR-1207-5p hsa-miR-7111-5p hsa-miR-4329 hsa-miR-1910-3p hsa-miR-4768-3p hsa-miR-6760-5p hsa-miR-124-3p hsa-miR-6511a-5p hsa-miR-5584-3p hsa-miR-543 hsa-miR-8085 hsa-miR-6861-5p hsa-miR-7847-3p hsa-miR-1827 hsa-miR-519d-3p hsa-miR-660-5p hsa-miR-4756-5p hsa-miR-301b-3p hsa-miR-454-3p hsa-miR-4487 hsa-miR-6716-5p hsa-miR-3913-5p
hsa-miR-6861-3p hsa-miR-412-3p hsa-miR-143-5p hsa-miR-6780b-5p hsa-miR-4533 hsa-miR-6814-5p hsa-miR-6130 hsa-miR-6881-3p hsa-miR-3175 hsa-miR-4453 hsa-miR-4688 hsa-miR-520b-3p hsa-miR-211-5p hsa-miR-4692 hsa-miR-1273h-5p hsa-miR-665 hsa-miR-4782-5p hsa-miR-6839-5p hsa-miR-6776-5p hsa-miR-518a-5p hsa-miR-4538 hsa-miR-3614-5p hsa-miR-3938 hsa-miR-4525 hsa-miR-370-5p
hsa-miR-4747-5p hsa-miR-149-5p hsa-miR-4722-5p hsa-miR-6801-5p hsa-miR-1182 hsa-miR-23a-3p hsa-miR-520e-3p hsa-miR-4271 hsa-miR-6868-5p hsa-miR-3652 hsa-miR-128-1-5p hsa-miR-150-5p hsa-miR-608 hsa-miR-6779-5p hsa-miR-4428 hsa-miR-3122 hsa-miR-593-3p hsa-miR-4257 hsa-miR-5584-5p hsa-miR-6785-5p hsa-miR-7155-3p hsa-miR-5006-3p hsa-miR-4683 hsa-miR-4295 hsa-miR-484
hsa-miR-6808-5p hsa-miR-1193 hsa-miR-3202 hsa-miR-1275 hsa-miR-122-5p hsa-miR-527 hsa-miR-1296-5p hsa-miR-4423-5p hsa-miR-185-5p hsa-miR-106a-5p hsa-miR-4514 hsa-miR-6848-5p hsa-miR-1299 hsa-miR-520a-3p hsa-miR-494-3p hsa-miR-200a-3p hsa-miR-6743-5p hsa-miR-335-5p hsa-miR-302c-5p hsa-miR-625-5p hsa-miR-4430 hsa-miR-7157-5p hsa-miR-373-3p hsa-miR-331-3p hsa-miR-302b-3p
hsa-miR-193b-3p hsa-miR-6875-5p hsa-miR-5706 hsa-miR-6780a-5p hsa-miR-30b-3p hsa-miR-3135b hsa-miR-486-3p hsa-miR-4447 hsa-miR-92b-3p hsa-miR-6822-5p hsa-miR-6507-5p hsa-miR-516b-5p hsa-miR-4316 hsa-miR-130a-3p hsa-miR-5008-5p hsa-miR-5192 hsa-miR-367-5p hsa-miR-4771 hsa-miR-4510 hsa-miR-93-5p hsa-miR-6782-5p hsa-miR-7159-3p hsa-miR-6799-5p hsa-miR-6731-5p hsa-miR-6870-5p
hsa-miR-324-3p hsa-miR-4780 hsa-miR-6780b-3p hsa-miR-3162-5p hsa-miR-302e hsa-miR-106b-3p hsa-miR-7160-5p hsa-miR-17-5p hsa-miR-504-3p hsa-miR-6788-5p hsa-miR-4651 hsa-miR-6867-5p hsa-miR-6818-5p hsa-miR-940 hsa-miR-6505-3p hsa-miR-6888-5p hsa-miR-4755-5p hsa-miR-576-3p hsa-miR-520d-3p hsa-miR-186-3p hsa-miR-1273h-3p hsa-miR-24-3p hsa-miR-512-3p hsa-miR-6745 hsa-miR-6750-5p
hsa-miR-363-5p hsa-miR-617 hsa-miR-378j hsa-miR-1305 hsa-miR-8070 hsa-miR-5680 hsa-miR-6513-5p hsa-miR-3166 hsa-miR-4763-3p hsa-miR-4723-5p hsa-miR-3179 hsa-miR-149-3p hsa-miR-3689c hsa-miR-1321 hsa-miR-8058 hsa-miR-4488 hsa-miR-130b-3p hsa-miR-4267 hsa-miR-5009-5p hsa-miR-15b-3p hsa-miR-3689a-3p hsa-miR-671-5p hsa-miR-4773 hsa-miR-20a-5p hsa-miR-4745-5p
hsa-miR-3666 hsa-miR-326 hsa-miR-26a-5p hsa-miR-877-3p hsa-miR-6127 hsa-miR-204-5p hsa-miR-6501-5p hsa-miR-1288-5p hsa-miR-4284 hsa-miR-6797-5p
